Organism: Homo sapiens
Source: DisGeNET, all sources
Class: Disease or Syndrome

Score below 0.1, mostly text-mined (43):
- LBP (lipopolysaccharide binding protein)
- COMT (catechol-O-methyltransferase)
- NKTR (natural killer cell triggering receptor)
- BDNF (brain derived neurotrophic factor)
- TSPO (translocator protein)
- CD5L (CD5 molecule like)
- CD69 (CD69 molecule)
- DNMT1 (DNA methyltransferase 1)
- NGF (nerve growth factor)
- POMC (proopiomelanocortin)
- SPARC (secreted protein acidic and cysteine rich)
- CD6 (CD6 molecule)
- CDK9 (cyclin dependent kinase 9)
- CECR (cat eye syndrome chromosome region)
- CNR1 (cannabinoid receptor 1)
- CNR2 (cannabinoid receptor 2)
- FAAH (fatty acid amide hydrolase)
- CXCL8 (C-X-C motif chemokine ligand 8)
- KCNJ6 (potassium inwardly rectifying channel subfamily J member 6)
- MAP3K10 (mitogen-activated protein kinase kinase kinase 10)
- MPST (mercaptopyruvate sulfurtransferase)
- OPRM1 (opioid receptor mu 1)
- PAM (peptidylglycine alpha-amidating monooxygenase)
- CNTN3 (contactin 3)
- ROM1 (retinal outer segment membrane protein 1)
- RPE (ribulose-5-phosphate-3-epimerase)
- SPR (sepiapterin reductase)
- TLR4 (toll like receptor 4)
- TRPV1 (transient receptor potential cation channel subfamily V member 1)
- XRCC3 (X-ray repair cross complementing 3)
- ZNF35 (zinc finger protein 35)
- TAM (Myeloproliferative syndrome, transient (transient abnormal)
- NR0B2 (nuclear receptor subfamily 0 group B member 2)
- SPEN (spen family transcriptional repressor)
- MCF2L2 (MCF.2 cell line derived transforming sequence-like 2)
- LRIT1 (leucine rich repeat, Ig-like and transmembrane domains 1)
- BSCL2 (BSCL2 lipid droplet biogenesis associated, seipin)
- SCLY (selenocysteine lyase)
- MSTO1 (misato mitochondrial distribution and morphology regulator 1)
- SHCBP1 (SHC binding and spindle associated 1)
- CISD3 (CDGSH iron sulfur domain 3)
- MIR155 (microRNA 155)
- BOP

Disease: Chronic low back pain
UMLS: C0457949
